microRNA set: GAUAUGU
Species: Gallus gallus
Database: miEAA, miRBase Seed family mature

microRNAs (2):
- gga-miR-190a-5p
- gga-miR-190b-5p
